# MAP3K8 (mitogen-activated protein kinase kinase kinase 8)

Organism: Homo sapiens
Source: KEA3, HIPPIE library
Content: binding partners from HIPPIE

Interacting proteins (39):
PICALM, DSP, XPO1, TRAF2, RELA, SPTBN1, STIP1, EPPK1, BMPR2, AKT1, NFKB2, KSR2, IKBKB, TRAF6, TUBB4A, LGALS3BP, HSPA9, MAP2K4, CLTC, PIN1, ACTL6A, CD40, TAB2, HSP90AA1, HSP90AB1,
NFKB1, REL, AKT2, EEF1A2, TNIP2, TUBA3C, RIPK1, CHUK, MAP3K8, HSPA5, MAP3K14, ACY3, MAP2K1, HSPA8
